GO term: glucose homeostasis
Species: Canis lupus familiaris
Database: Gene Ontology annotations
Description: Any process involved in the maintenance of an internal steady state of glucose within an organism or cell.
Identifier: GO:0042593
Parent terms: is a carbohydrate homeostasis
Child terms with annotated genes: intracellular glucose homeostasis (42)
Aspect: biological process
Evidence codes: IBA biological aspect of ancestor; IEA electronic annotation; ISS sequence or structural similarity

Genes annotated directly (7):
- BGLAP (bone gamma-carboxyglutamate protein): involved in, ISS
- FBN1 (fibrillin 1): involved in, IBA
- FBN2 (fibrillin 2): involved in, IBA
- FBN3 (fibrillin 3): involved in, IBA
- GCG (glucagon): involved in, IEA; ISS
- HCRTR2 (hypocretin receptor 2): involved in, ISS; IEA
- IL6 (interleukin 6): involved in, IEA; ISS

Genes annotated directly: involved in, IEA (41):
- SOX4 (SRY-box transcription factor 4)
- PRKAA2 (protein kinase AMP-activated catalytic subunit alpha 2)
- OAS1 (2'-5'-oligoadenylate synthetase 1)
- KLF7 (KLF transcription factor 7)
- NGFR (nerve growth factor receptor)
- GCKR (glucokinase regulator)
- CRTC2 (CREB regulated transcription coactivator 2)
- MLXIPL (MLX interacting protein like)
- CMKLR2 (chemerin chemokine-like receptor 2)
- STK11 (serine/threonine kinase 11)
- RRAGA (Ras related GTP binding A)
- TRPV4 (transient receptor potential cation channel subfamily V member 4)
- CCN4 (cellular communication network factor 4)
- PDK4 (pyruvate dehydrogenase kinase 4)
- INSR (insulin receptor)
- MTNR1B (melatonin receptor 1B)
- IGF1R (insulin like growth factor 1 receptor)
- PDK2 (pyruvate dehydrogenase kinase 2)
- APPL2 (adaptor protein, phosphotyrosine interacting with PH domain and leucine zipper 2)
- NR1H4 (nuclear receptor subfamily 1 group H member 4)
- G6PC1 (glucose-6-phosphatase catalytic subunit 1)
- G6PC2 (glucose-6-phosphatase catalytic subunit 2)
- GCK (glucokinase)
- A0A8I3MKX3
- FFAR2 (free fatty acid receptor 2)
- LEPR (leptin receptor)
- KCNB1 (potassium voltage-gated channel subfamily B member 1)
- MUSTN1 (musculoskeletal, embryonic nuclear protein 1)
- ADIPOR2 (adiponectin receptor 2)
- HNF1A (HNF1 homeobox A)
- ALOX5 (arachidonate 5-lipoxygenase)
- TCF7L2 (transcription factor 7 like 2)
- CRY1 (cryptochrome circadian regulator 1)
- HNF4A (hepatocyte nuclear factor 4 alpha)
- MCU (mitochondrial calcium uniporter)
- BACE2 (beta-secretase 2)
- SESN3 (sestrin 3)
- CRY2 (cryptochrome circadian regulator 2)
- ADRA2A (adrenoceptor alpha 2A)
- PYGL (glycogen phosphorylase L)
- PRKAA1 (protein kinase AMP-activated catalytic subunit alpha 1)

Genes annotated directly: involved in, IBA; IEA (4):
ASPSCR1, HECTD4, INS, RFX6

Further genes annotated to more specific terms (31):
- A0A8I3NNM4
- A0A8I3NW76
- AGER (advanced glycosylation end-product specific receptor)
- ATF2 (activating transcription factor 2)
- CARTPT (CART prepropeptide)
- CYP7A1 (cytochrome P450 family 7 subfamily A member 1)
- ERN1 (endoplasmic reticulum to nucleus signaling 1)
- FOXK1 (forkhead box K1)
- FOXK2 (forkhead box K2)
- GPER1 (G protein-coupled estrogen receptor 1)
- HIF1A (hypoxia inducible factor 1 subunit alpha)
- HK1 (hexokinase 1)
- HK2 (hexokinase 2)
- HK3 (hexokinase 3)
- HKDC1 (hexokinase domain containing 1)
- LRRC8A (leucine rich repeat containing 8 VRAC subunit A)
- LRRC8D (leucine rich repeat containing 8 VRAC subunit D)
- MIR320 (microRNA mir-320)
- NR1D1 (nuclear receptor subfamily 1 group D member 1)
- OGT (O-linked N-acetylglucosamine (GlcNAc) transferase)
- PCK1 (phosphoenolpyruvate carboxykinase 1)
- PCK2 (phosphoenolpyruvate carboxykinase 2, mitochondrial)
- PIK3R2 (phosphoinositide-3-kinase regulatory subunit 2)
- PRKACA (protein kinase cAMP-activated catalytic subunit alpha)
- PTPRN (protein tyrosine phosphatase receptor type N)
- RAB11FIP2 (RAB11 family interacting protein 2)
- RPTOR (regulatory associated protein of MTOR complex 1)
- SLC12A7 (solute carrier family 12 member 7)
- UCP2 (uncoupling protein 2)
- USF1 (upstream transcription factor 1)
- USF2 (upstream transcription factor 2, c-fos interacting)
